establishment or maintenance of microtubule cytoskeleton polarity
Macaca mulatta, Gene Ontology annotations

Any cellular process that results in the specification, formation or maintenance of polarized microtubule-based cytoskeletal structures.

Identifier: GO:0030951
Parent terms: is a microtubule cytoskeleton organization; is a establishment or maintenance of cytoskeleton polarity
Aspect: biological process
Evidence codes: IBA biological aspect of ancestor; IEA electronic annotation

Genes annotated directly (1):
- CKAP5 (cytoskeleton associated protein 5): involved in, IEA; IBA

Genes annotated directly: involved in, IEA (6):
- LMNA (lamin A/C)
- KIF2C (kinesin family member 2C)
- CAMSAP3 (calmodulin regulated spectrin associated protein family member 3)
- KIF5B (kinesin family member 5B)
- CLASP2 (cytoplasmic linker associated protein 2)
- KIF5C (kinesin family member 5C)
